Gene list: Human adenovirus E4 fiber protein
Species: Homo sapiens
Database: Enrichr library Virus-Host PPI P-HIPSTer 2020
Set type: human proteins that interact, or are predicted to interact, with a virus or viral protein
Resource: http://phipster.org/

Genes (227):
A8MQB9 A8MYG8 ABTB1 ABTB2 ACAP1 ACAP2 ACAP3 AGAP1 AGAP2 ANK1 ANK2 ANK3 ANKAR ANKDD1A ANKDD1B ANKEF1 ANKFY1 ANKHD1 ANKIB1 ANKK1 ANKMY1 ANKMY2 ANKRA2 ANKRD1 ANKRD12
ANKRD16 ANKRD17 ANKRD18B ANKRD19P ANKRD2 ANKRD20A1 ANKRD20A2P ANKRD20A3P ANKRD20A4P ANKRD20A5P ANKRD20A8P ANKRD22 ANKRD23 ANKRD24 ANKRD26 ANKRD26P1 ANKRD27 ANKRD28 ANKRD29 ANKRD30A ANKRD30B ANKRD30BL ANKRD33 ANKRD33B ANKRD34A
ANKRD34B ANKRD35 ANKRD36 ANKRD36B ANKRD36C ANKRD37 ANKRD39 ANKRD42 ANKRD44 ANKRD49 ANKRD50 ANKRD52 ANKRD53 ANKRD54 ANKRD55 ANKRD6 ANKRD60 ANKRD61 ANKRD63 ANKRD65 ANKRD66 ANKRD7 ANKRD9 ANKS1A ANKS1B
ANKS3 ANKS4B ANKS6 ANKZF1 AP1B1 AP1G1 AP1G2 AP2A1 AP2A2 AP2B1 APP ARRB2 ASB1 ASB10 ASB11 ASB12 ASB13 ASB14 ASB15 ASB16 ASB18 ASB2 ASB3 ASB4 ASB5
ASB6 ASB7 ASB8 ASB9 ASPG ASZ1 ATM BAG3 BARD1 BCL3 BCORL1 BRCA1 BTNL2 CAMTA2 CASKIN1 CASKIN2 CD4 CD8A CDKN2A CDKN2D CLIP3 CLMP CTNNB1 CTTNBP2 CXADR
DAPK1 DGKI DGKZ EHMT1 EHMT2 ESPN ESPNL FANK1 FEM1A FEM1B FEM1C FN1 GABPB1 GABPB2 GGA1 GGA2 GGA3 GIT2 GPANK1 GRB2 HACE1 HECTD1 HSP90AB1 ICOSLG IGSF8
ILK INVS ITGA4 KANK2 KANK3 KIDINS220 MIB1 MIB2 NFKB2 NFKBIB NFKBID NFKBIE NFKBIL1 NFKBIZ NOTCH1 NOTCH2 NOTCH3 NOTCH4 NUDT12 PLA2G6 POTEA POTEB POTEB2 POTEC POTEE
POTEF POTEG POTEH POTEI POTEJ POTEM PPP1R12A PPP1R12B PPP1R12C PPP1R16A PPP1R16B PPP1R27 PSMD10 Q5T2P9 RAI14 RFXANK RIPK4 RNASEL SFN SHANK1 SHANK3 SNCAIP SRC STAT1 STAT3
SUMO2 TANC1 TANC2 TEX14 TNKS TNKS2 TNNI3K TONSL TP53BP2 TRPA1 TRPC1 TRPV5 UACA UBC UBD USH1G VCAM1 VHL VSIG8 VTCN1 YWHAB YWHAE YWHAG YWHAH YWHAQ
YWHAZ ZDHHC17
